# USF1 (upstream transcription factor 1) (part 1 of 2)

Organism: Homo sapiens
Source: RegNetwork

Targets (4265):
ANXA6, EPC1, ASIC1, MCUR1, SHISA9, LMLN, CELSR3, P2RY11, FAIM2, CTNNA2, PPP1R14B, HMGN4, DYNC1LI2, ZNF239, ZNF212, DOP1B, GJC3, LOC100128568, TNFRSF21, PCYT2, ACTR3C, NEUROD1, DCPH1, VAMP2, MIR564,
AFG2B, ACAP1, PCDHA6, IL12RB1, ACY3, ABCA17P, CCZ1, C10orf62, PALD1, SNORD82, TYR, RBM15-AS1, PAICS, ZNF587B, ISM1, FGF21, C15orf61, GNPTG, NKX1-2, RFX5, MGME1, PRPF39, DERL3, STARD13, MIR451A,
ARMCX1, ADAR, G0S2, ATG9B, CEP83, UPF2, USP36, ZBTB32, CAMK2N2, SPRYD3, RAD50, TBCD, HNRNPDL, TXLNGY, SMIM43, PERP, SYDE2, HSD17B6, AGXT2, ZC3H6, ZNF789, SIK3, MYH14, NISCH, EFEMP2,
KCNK9, ZCCHC8, SRP54, SNHG5, LOC389765, HTR1B, SCN5A, LSM12, ARHGAP45, SPCS1, RMDN3, CLCN6, DNAJB9, LOC729966, NDUFS5, TLE6, GPR15LG, TRAPPC14, GPR87, PICSAR, MAP4K3, ATG5, PGAP2, HK1, SNORD35A,
RBM3, MED11, PLEKHN1, PGPEP1, PDCD6IP, FCGRT, USP9X, ZNF608, PDHB, FAM117A, C17orf107, PTH2, TEN1, CCL3, CACNA1F, ARSK, LCN12, WDR75, LTAP1, MAP9, TXNDC12, PTGDS, TUBA8, EIF4B, GTF3A,
ABHD11, C1QTNF2, LAPTM4B, NECTIN2, SLC18A2, CNDP2, RLF, IGSF22, RNMT, ELK1, SARDH, RARG, NUP188, KDM4C, DNAJC2, BMI1, DUSP2, INS, ZMAT3, ZNF581, HLA-DPA1, PCDHGA12, EGLN3, ALOX12-AS1, SLC39A5,
RBP4, PPP2R5C, MORF4L2-AS1, TXLNA, NR5A1, CUL5, SLC2A4RG, HTRA1, BRICD5, RALYL, UCP2, HMOX1, KCND1, RASSF2, PRPF40A, CEBPB, GMFB, ARRDC2, FBXO5, NRL, SBNO1, C19orf47, ERN1, RTBDN, NDUFAF4,
EIF3B, MAMDC4, LIN28A, PLK5, GSG1, PKD1P1, SACK1G, B2M, RPS6KA5, MIR219B, HDAC5, PPP1R14D, B4GALT5, PRR19, SNORA17B, FABP1, BARHL2, STAC3, KIFC1, PIGP, ZC3H18, MAN2C1, YIF1A, TARBP2, MAGI2-AS3,
PRMT2IP, ADAM10, C16orf54, RPF1, RAB3GAP2, SPIN2B, UBN1, CGB2, LIMD1, PRDM15, CEBPA-DT, MIR4740, MIR4521, HERC3, CHTF8, ABCA1, NPTN, MATCAP1, MIR3143, TNNI3, SMG9, DCAF17, DNAJA2, ODF2, METTL21A,
F8, GAR1, SPG21, B3GNT3, LTA, EPS8, BTF3, NADK, DACT3, HSPH1, SET, JPT2, CYTH3, TNPO3, AMN1, FARSA, MICA, RUNX1T1, LAMA4, CCDC180, ROR1, FAM184B, FCSK, PET117, TGFB3,
SLC13A3, EHD1, CCNE2, LINC01122, NAA15, RCAN1, CSF2RB, HSPD1, RNF44, MYO19, COMP, ADM2, PAGE4, FES, GPM6B, MZT2B, PRKDC, SSTR5-AS1, AP1G2, AP5Z1, LOC100289361, DPAGT1, GAA, ITSN2, TIMM8B,
KDM6B, DCXR, NPEPPS, FAAP24, HCG11, FOXD3, SPIB, RAB21, HOXD9, AQP1, UBXN11, PFN1, ARL14EP, SOHLH1, CPEB1, HYMAI, NBEAL1, MIR1293, MRRF, HBP1, TAGLN, TLR2, COL6A4P1, UBXN1, ZNF890P,
OAZ1, CLCN7, TP53INP1, UGT8, BEX4, OSGEPL1, FBLN1, MRM1, BNIP3, MOB2, CDC73, LOC100506730, EPB41, ZFTRAF1, CEL, PNPLA5, PLD3, OIP5-AS1, PRMT3, NORAD, ZBTB7B, ERBB3, TXN, PRKG1, MRPL36,
TIMM9, MIR128-2, NUAK2, SEPTIN9, NNT, KIF2A, MAFG, BCKDHA, THAP6, MIR1306, BCL9L, MS4A10, PIM1, MIR4647, NME4, MOGAT2, TRMT2A, LSM1, FNDC3A, GATA4, SASH3, ILF3-DT, GPR183, CLDN15, SDF4,
BTBD7, STAT5A, HS3ST3A1, SNORD37, SGO1, PCBP1-AS1, LINC00905, APC, RNASEH2B, RPL32, CLTC, TGFB2-AS1, MEGF11, MIR5580, MIR550A2, SNORD86, ADORA2A, C5orf22, FMR1, PPP1R3B, ZFPM1, CARMN, SFRP1, DOP1A, PCBP1,
MRPS18C, MYO3B, PGM2, MIR4482, ACY1, VDAC1, NSD2, GAGE8, ZNF460, AARS1, GTF3C2, ATP5PB, CYP27B1, UQCR11, RIOK2, TMED6, CD7, LOC554206, C8orf74, PRSS42P, RAN, LEF1-AS1, BOLA2B, ITFG2, NGEF,
FGF6, IL3, APOC1, DHX40, GDI2, CORO7, NUCLEOLIN, HPS3, UBTD1, OGDHL, RRP7A, HNRNPL, RNASE4, MTHFR, KHSRP, TBC1D17, LRRC14B, VPS18, BTF3L4, ACSM3, SMIM19, USO1, SHLD2, PDSS1, LINC00471,
PHPT1, GIPC1, ADORA3, COL4A2-AS1, EXOSC5, ISG20, PTGER2, AOPEP, RAB31, FBXW4, TMEM233, SLC25A38, YIPF2, MSX2P1, TEX10, ACSF2, TPD52L2, TRIM61, MTFP1, SSTR1, P2RX1, LAT, CPN2, PLA2G4C, TERT,
BOLA1, KMT2A, SIGMAR1, PINK1, FAM167B, IRAK3, CTAGE4, GRAMD2B, MIB2, ATAD3A, OSER1, TBC1D26, CES1, FBXW8, DESI2, PPP1R3D, HEMK2, GSG1L, TCEAL1, SLC1A2, MSC, COL9A3, ARSA, COMMD10, ANGPTL2,
PGCKA1, FXYD3, THAP7, FBXO17, GALNT18, CACNA1D, ZNF91, GGA2, ADRA2A, ODAD1, UBE2Z, FUZ, PHACTR2, USP27X-DT, CD300A, RPF2, KDM2B, MGAT1, THAP8, NPRL3, MBLAC2, ISOC2, SLC6A6, CNPY3, GYG1,
SCARNA16, MCM9, TBL1XR1, CCDC191, SCO2, UTS2R, HUS1, AKAP11, LMF1, DIAPH1, KLK7, C6orf52, SNORD115-26, TBX5, CSF3, BIRC7, GTPBP2, ARLN, ZNF565, MRPL22, LIPC, GPR119, PWP1, GIMAP2, ABCB6,
PTK6, CD63, SYNCRIP, MYOC, MIR665, FRAS1, NAA60, DHX33, USP2-AS1, RAD54L, KCNJ4, EIF2B5, RAP2A, MTFMT, ZNRF3, BCL7C, GRK6, RGS9BP, ATP10A, HOXA10-AS, ASS1, SNX30, TSTD2, M6PR, MCF2L,
SNHG20, STEAP4, MLANA, PLEKHG3, RGS10, ZNF783, PLOD3, HAR1B, PCED1A, SETDB1, SDR42E1, PTGR2, RBBP6, MTCH1, ASCL2, LOC642361, HRAS, STK26, DUSP6, CABLES1, SMG1, AKR1A1, PKN2, RRS1, GAGE12C,
NMNAT3, PLS1, DLG2, DOK7, MPG, SETD7, TBC1D1, H2AC12, MIR4797, MATCAP2, YAF2, ST6GALNAC2, SIRAL1, NUDT14, RSPH1, CHRNA2, LOC729970, CCDC85C, SEPTIN2, LINC00654, MINAR1, CHD9, NPHS2, MIR611, FAM216A,
MCCC1, CEACAM6, MKLN1, RIN1, PBRM1, CUTA, EGFL7, RANBP1, KRTAP10-4, FIS1, PLCG2, LOC100134368, ZIC4, PTBP1, ANO6, NIBAN3, IL15RA, EMP3, ATP6V0B, B3GNT9, SGTB, MRPL40, ABCG4, GTF2H1, DRC10,
GOLIM4, DMKN, DCK, HSH2D, PACRGL, TGM2, TSPOAP1, GCSH, TRAF2, GAGE12E, UBFD1, RBPJ, POLR2A, UQCC6, SCYL1, HSPA12A, NAGPA, HVCN1, TIMM29, SLC71A1, PRXL2A, TOM1L2, SERPINA10, CLNS1A, NR2C2,
LY6E, RHNO1, ZNHIT1, ABRACL, FAM20C, INSR, SAMD10, SERPINA1, NPTX1, TTR, ILDR2, CDK4, EXTL3, ODAD3, MIR92A2, CR2, MORF4L2, ACCS, PLEK, CERK, LOC220729, ZC3H7A, SLC35E3, FBXO44, TMC8,
WASHC2A, SLC1A3, NKAIN1, FBXO33, NOD2, ATF1, TMEM94, BCOR, PDCD4, CCNK, AIDA, IRAK4, PRMT1, AFF2, PRR5-ARHGAP8, AFAP1-AS1, PPTC7, AVP, IKBKB, SCARB1, DEGS2, EEPD1, TMEM263, RELL1, HYOU1,
ARMCX6, MFSD1, MAT2A, CCDC183-AS1, B3GALT6, GUK1, LTV1, CFAP57, MIPEPP3, CCDC9, WDR81, IRF9, RPL13AP5, SMIM20, SEMA7A, TCERG1, CCND1, TBC1D14, CLEC18B, IGSF9, TAGLN2, MYO1C, MAL2, PIERCE1, RRP1B,
APOBR, TJP3, POLDIP2, SLC35F6, GNA15, HNRNPUL1, ALDH1A1, PTGS2, TFRC, DNAAF5, SH3BP2, PLAAT2, SH3KBP1, HYCC1, PRDX4, KDM6A, GNG12-AS1, RELN, UPRT, FCHSD2, MIR3912, PPM1N, MIR5093, GTF2B, MAGEA3,
EVC, ELFN1, DKC1, RBBP8NL, RAET1G, SLC33A2, CYP20A1, MRGPRF, MIR4716, FAM161A, ADGRA3, SNORA70, SPATA2, KLK10, GGTLC2, GNB5, ZBED4, CD70, TNFRSF14, REEP3, OPRL1, RBM19, AMIGO3, EXTL1, CUL4B,
PDXDC2P-NPIPB14P, BOD1, POTEA, ING5, ZNF416, ZNF747, ZNF778, OR2Z1, URB2, ITGA4, TESC, DCHS2, SELENOT, ICAM2, RALGAPA2, HAR1A, GATA5, MLXIP, ZMYM3, NFE2L2, SBF2, PLEKHG2, CBX6, ARID1A, FUT2BP,
YTHDF1, HOXA3, USP28, KRTCAP3, TFB1M, USP32, ALMS1P1, SLC2A9, ALDH6A1, EPS8L1, TCEAL7, LOC100131289, DDX5, RPS4Y1, CTSF, PDIA5, DGKD, HSPG2, MRPL45P2, HES1, PRKCE, SLC7A2, MIOX, SEPSECS, ATP6V0E1,
CPXM1, MIR148A, MIRLET7I, CPEB1-AS1, SPAG9, CENPE, MIR3663, UCKL1, SHISA4, FOXK1, MIR320A, SURF6, ALDH3B2, UBE2Q1, DEPDC7, DNPH1, EARS2, JMJD8, CHKB-DT, EBNA1BP2, DYRK3, HOOK2, PNPLA7, HOXB6, SERPINE2,
LRRC58, LINC00661, SMG6, SNRPC, CDK5R1, ZMYM4, PALM3, MAT1A, FAM86HP, RUFY3, MIR4444-1, CTCFL, DNPEP, FASN, TNPO2, FAM217B, PPFIBP2, HDAC3, VPS37B, GNAS-AS1, LAIR1, NOL7, NUP50, RHOBTB2, SLC9A5,
PRKAR1B, CAMK2D, SNX32, BRD10, CNN3, SLC12A6, RPA1, RAC3, MTERF3, FAM229A, CHI3L1, SGPL1, KLK8, OTUD3, ACE, VN1R2, NOL8, HCAR2, ANKRD63, CCNG2, FERMT1, SMYD4, USP2, CDIN1, MRFAP1L1,
ATP5ME, CAPG, TOR3A, SLC25A44, ATP6V1H, RAB34, UBR5, GSEC, LZTS2, FMC1, GGACT, LNPK, ESR2, OSER1-DT, DGCR5, TCF25, BEX2, NDE1, TRPC4AP, KCNQ1OT1, RHBDF2, RELB, TRAF3, YPEL2, HOXB-AS3,
ECSIT, GK, RFK, KCNE1, NOP10, MCM7, AKAP12, SLC19A2, SNORA24, TMEM242, PPARGC1B, NRIP3, KCNN3, TMEM47, CYB5D1, CA8, CFC1, CFC1B, NTMT1, ACTR3B, C9orf43, PRAME, ANK1, STPG1, ZRANB2-DT,
RAB11FIP3, TRAP, CREBRF, NIT1, HOXD1, FUT3, ANKRD53, CNPY2, KRT15, MIEN1, LIMS3, REV1, UQCC5, LOC100507334, PAGE1, OTUB2, MYO9A, EFL1P1, MRPL30, SLC16A1, SLC25A31, NDUFB2-AS1, SYMPK, APRT, CDK5RAP3,
MYL5, LTBP4, WFIKKN1, ZNF146, SFMBT2, ARHGEF7, SGK1, ATP5F1D, IFT81, FGFR3, PAGE2B, XBP1, ASPHD1, CYRIB, ATP1B1, ARSB, NES, SNORD19B, ATOSA, FUBP3, KLK5, RS1, ZNF706, VARS1, PROC,
MLX, GLYR1, POLR3H, HACL2, LINC01124, ATP6V1G1, MAPRE2, GTPBP10, DMAC1, TLX3, DYNLRB2, LTBR, COL20A1, HPS1, NPTX2, SLC25A39, KAT5, GALNS, PLA2G4F, SCHIP1, CHMP4A, SPATA25, GPR35, TOR1A, RGS7BP,
MIR20B, DHX32, PLCG1, CAPN10, TSEN2, HOXC5, LYPD1, DOK3, MIR363, SKIDA1, PDCD4-AS1, CLDN11, PLBD1, GEMIN5, ATP5IF1, IFIT3, MIR1244-2, YPEL5, NDUFS6, SNRNP48, HOXA1, SHE, LINC02593, HMGN2, NPL,
ACAP3, SUB1, PIK3R1, CRLF1, ZBTB24, LENG9, ACAD9, TGFB1, RABEP1, PI4KA, PRDM16, UGT1A1, RITA1, ZZZ3, C15orf40, SNORD93, LINC01257, CLINT1, GNAT1, POLR3A, LY86, KRTCAP2, ODC1, CNOT4, CD276,
QTGAL, CHIC1, RBBP4, SUN5, KLC3, GAGE7, CACNG6, CBR1, HAGLR, PLIN2, MIR200B, FAHD2B, MTCH2, LACTB2, PTDSS2, APOE, ZBTB5, SLC19A1, SP100, SENP8, DFFB, PFKFB3, SPECC1, ATP5MF-PTCD1, CENPF,
URGCP, HOXB9, LRFN4, MIR663AHG, NRADDP, LIN52, KLF1, PHF23, USP3-AS1, RTN4R, MNMIP1, DDX31, ICAM5, BHLHE40, FAAP20, GAGE4, ADORA2A-AS1, KCTD13, PDGFB, APOC1P1, ADARB1, SERF2-C15ORF63, UCHL5, OPRD1, SACK1A,
SELENOH, CDC42, PURA, TTC21B, MIR4666A, ATP13A3-DT, MIR193A, TRAF5, COX14, KPNA4, CORO2A, SUGP2, LINC01101, CTNS, TACC3, XPO1, KLK9, NATD1, SPRYD4, PIAS2, MAGED1, ULK2, FAM20B, PPCS, RGS12,
LRP3, INKA2, STARD10, KLK11, NUP50-DT, EXOC8, LOC100270804, GET3, EHMT2, TFAP4, UNC93B1, LOC613038, SLC43A1, BCLAF1, UNC79, PIWIL4, FAM13B, ATP6V1C1, ST3GAL1, PPIH, MATR3, GEMIN7, AIMP2, USP20, NEURL2,
HAP1, TBC1D15, NOCT, C1orf198, LINC00324, ITGB1, PVRIG, LCN15, EBI3, DUSP23, DACT3-AS1, SNORD50A, SDE2, PTGES2, TIMM50, MIR4635, HSF2, LCAT, TAF5L, TMED1, POLR2E, AURKAP1, MIR1207, ARFGEF1, SLC22A2,
ZNF367, PKN1, ADAMTS6, GAPDH, GSS, TEC, SLC39A14, MARS2, BCAT1, SLMAP, POU6F2, HOXC11, GPR55, TBCEL, GAGE2A, MAPK8IP1, NEK6, ANAPC7, SULT1A1, RHBDD1, FAM78B, SIGLEC17P, LRRC37A3, ZBTB49, RDH5,
RREB1, MAGEA9, PABPC4, ZNHIT3, GLA, SETD4, L3HYPDH, CLK4, GAGE12H, ZNG1C, RASSF1, TZMP1, LOC284798, H2BC7, ICAM3, SNRNP25, PRSS8, C19orf25, DNMT3A, TCN2, LYPLAL1, SRFBP1, GADD45G, HSPE1-MOB4, DCTN1,
SRSF2, LUZP1, SLC1A5, CAPN7, RPL39, NT5C, WHR1, FIMP1, ARMC9, F2RL3, HOXA5, GNL3, TMEM178B, TBCB, SLC6A15, HOXD11, DPH1, SGPP2, CC2D1B, TUBB3, ESYT3, ACBD6, GABARAP, TOP3A, JUNB,
DEFB119, MIIP, SC5D, TRIM44, FBL, TRIM46, SCAMP3, AOC3, TM9SF4, CBLC, ACACA, PBLD, UBE2B, LOC100129917, HOXB5, MIA2, LOC283335, THEMIS2, CHD3, SNORA48, TYROBP, KHDRBS1, GAGE6, ZNF296, H1-4,
ATP1A1, LAMA3, BTN3A2, ATP6V0E2-AS1, MIPEP, SLC12A5, CENPU, UBE2D4, GRIK4, SMG1P3, KLF9, KIAA0513, EIF3A, TCEAL8, GPD1, ZNF90, TASP1, C2CD2, YAP1, IGF2BP3, PRECSIT, TSPO, TAF1D, RMC1, ALKBH2,
PPM1K, LPIN2, JPH1, ASPSCR1, ZBED3-AS1, ZNF598, CHD6, UBA6, CTSA, PLK1, RNF128, RXRA, SIRT2, RBM20, PDE8A, SNHG4, TRABD2A, NSMCE2, LZTS1, LRRC3, CCDC116, KLHL12, TNFRSF25, RNH1, ANXA4,
EEF2, AHCYL2, POU3F1, APOH, SBK1, RUSC1, TTLL13, SNX16, CPEB4, STAG3, CARINH, PRCD, CIPC, NCR3LG1, RBM15B, MIR937, AP3M1, SPART, SPNS1, SLC35F3, NADK2, STXBP2, RHOXF2, PUM3, PCIF1,
COG5, KLF15, MTUS2, FAM215A, RHOBTB1, ZFYVE21, PANK3, FOXP1, GAGE12J, ZNF295-AS1, ZFX, CLN8, WASHC5, FGF11, KRT31, ZBTB21, MIR3652, CD27-AS1, SCAP, PES1, OR13J1, NXT2, STXBP1, ESRP1, SCFD2,
IGFLR1, SHMT2, GAGE5, CISD2, SOX12, PHKG2, SNHG7, CARD9, STK32C, MRPS2, NUP98, TMEM184C, GCK, NUSAP1, KMO, SH2D5, MRPL41, PEPD, RCAN3, SNORD115-25, TPTEP2, ALG1, RPS6KA1, MYO1H, PDE12,
RAB3A, CEP89, ETFDH, PARP6, HSBP1L1, WDR90, LRRTM1, DHCR7, EGR2, ELOVL4, KRTDAP, EXPH5, ZNRF4, CCDC51, SF1, HAPSTR1, CPNE7, HDAC11, SNORA7A, CTF1, SLC4A2, ZNF580, CGA, LINC00701, POFUT4,
MC1R, FSTL4, EWSR1, MAGEA12, NKX2-6, CDK20, ZFP36, IAPP, LSS, ITGB4, C9orf85, SNORD49A, MIF, CKB, LAMTOR5, DCTPP1, EXOC3L2, ARHGEF3, CYBC1, MIR5698, ANKRD23, TAF8, SMIM10, SNRPE, SLC25A32,
NAT8B, TRPV3, LZTR1, SPN, SYNPO, SNORD35B, GTSF1L, KSR2, LPAR3, KCNH4, REC8, NAT10, MYMK, SORL1, LOC171391, RAB39A, SNX8, CARD14, CALR, MIR5008, ZC3H11A, HOXB2, C14orf132, TXNDC5, CCM2L,
EIF1B, AFDN, EXOSC2, SOX11, KLK6, PSMD9, ZBTB37, CATSPERD, CEP63, NAGPA-AS1, AUTS2, LINC00620, ZNF22, TMEM171, DBI, SLC39A11, HOXC12, GEMIN8, MIR521-1, PLXNB3, FADS3, EIF4G1, AZGP1P1, CFAP99, THUMPD2,
SGMS1, DNAJB14, NPM2, ST3GAL6, NAPA-AS1, SNX2, ZNF669, PTPDC1, NGLY1, PDE4A, AMMECR1L, GABARAPL2, ZNF667, MAPK11, EMC2, ERC2-IT1, MAFA, USP15, NT5DC2, MYH7B, C12orf43, IKBKG, EXOSC1, PRRT2, WEE1,
NBPF3, SLC36A1, DCT, SRM, LINC00689, PRDX6, GAGE12D, TET2, TSR2, FADD, DNAAF19, TLE3, P4HA1, FOXA3, TLNRD1, ATF4, PA2G4, APOA1, SCN2A, NPNT, SERPIND1, LINC00303, WDR45B, TNPO1, ALDH18A1,
CRB3, ZFP41, ARL4A, SLC17A9, RCOR2, TRAPPC6A, PPM1E, ACAT1, PLEKHF2, POLR2J2, CDK2AP1, NUDT9, MIR4665, ARRB2, MFSD2B, FAM168B, VPS26C, SLC25A46, PTPRF, KLHL22, RHEB, MIR3651, LAMTOR4, PDP1, VXN,
PPP1R13L, AEN, PCDHGA4, CAPS, GPCPD1, TATDN2, BAG1, EIF4A1, TKTL2, PRR18, HOXC13-AS, GLUD1, PRR5, AFG3L2, SF3B1, KCNA7, IGF1R, CRTC2, MYRF-AS1, FAM90A1, TANGO6, MNX1, SNX20, TRIM8, LINGO3,
MAPKAPK3, CPNE6, PAQR7, MYOCD, GAGE12G, ST6GALNAC1, G6PC1, SNAPC1, ENOX1, FAM86FP, ALKBH3-AS1, OTUD1, IMP3, SNAP29, PRIMPOL, SPMIP7, RRAGB, KCNT1, LOC652276, HCFC2, DZIP1, CIAO3, CACFD1, FSHR, TXLNG,
PANX1, TNK2, C1QTNF12, NAA50, ARMC6, NOS2, NRAS, ANKRD40, MTNAP1, ANAPC13, BLOC1S1, ADNP, ALDH4A1, SMCR8, IRF2BP2, ZNG1F, DGLUCY, ESR1, MORC2-AS1, AHR, SLC25A26, VMA12, MBD5, PLEKHA8P1, CCZ1B,
HES6, RNF146, SNAR-I, FARSB, PPA1, MIR4710, DLG5-AS1, EIF4E3, MIR378D2, BABAM1, CTNNA1, TRAPPC8, RAD17, ARL6IP4, BORCS8-MEF2B, ZFP92, BBC3, UHRF2, SACK1F, HLA-DMA, SRL, DDX55, RRS1-DT, CNR1, SREK1,
GLDC, NEMP1, SLC35A4, GLRX, MICOS13, REXO2, MRO, GALK2, MGC12916, TMEM184A, GRN, LSP1, SYNRG, IRF2, SLC49A4, ATL2, DLEU2, ATAD3B, C1QTNF8, SPPL3, NPM1, SBSN, CHAMP1, GPATCH2L, PCGF1,
TUBA1C, SGSH, RAET1K, GATD1, RAB9A, HNRNPR, MCOLN1, ATP5F1E, GBX2, QKI, TMED10, LAMC3, PBXIP1, FBP1, TNFRSF4, TXNRD2, NARF, TBC1D8, ADPRHL1, IRAG1, KCNK2, SLC6A18, MSI2, FNIP1, WASHC1,
EEF1AKMT3, SPAG7, CMTM7, COMMD4, HSP90AA1, AKR7A2, ATXN2, LOC100288846, LZTFL1, TMEM204, SLC2A13, SLC1A6, SNORD10, ZNF207, SNORA69, FER1L6-AS1, ACIN1, BORCS7, LIMS1, UBA1, CREB3L4, DENND6A, HTR1D, PPM1H, LMAN2,
TMEM126B, MILIP, TMEM116, CTXN1, XKR9, FAM86EP, NLN, ZFP62, OPLAH, DGAT2, DDTL, HSPB6, E2F4, RCBTB1, C7orf25, SCAF1, BDH1, ARHGEF9, SNORA17A, SNORD75, CIMAP1B, PLEKHG4, LAPTM4A, STMN1, ANG,
MIR200A, NDUFB2, ARMCX4, TELO2, DHODH, ADAMTSL5, MAPRE1, HNRNPA0, MED28, PNMA6A, CLCN2, SMG1P1, MIR92B, ORM1, HOXA4, NALF2, BCAS3, PPIP5K1, ARID3A, GPX1, FAM76B, AMMECR1, FCRL5, C4B_2, HEXA-AS1,
MPST, RAB35, ACVR2B-AS1, OR4F13P, TYMS, C14orf93, ELOVL5, LRRC8B, PITX3, FAM174C, SMAD3, PRKCSH, NEFM, RNASEK-C17orf49, GBF1, CIRBP, UNC13D, SOS1, PGAP4, EXT1, OSM, FTCDNL1, TBCE, AGTRAP, LINC02139,
PACSIN2, KREMEN2, INKA2-AS1, PCAT19, TGFBRAP1, TONSL, RPL10L, STK33, APOBEC3H, LINC00426, TGFB2, TFF2, ZNF667-AS1, DDX25, CCNYL1, HOTAIRM1, TTLL6, H2BC12, SCMH1, SPATA24, UBE2K, CKMT1A, LFNG, CHRNB1, SRBD1,
EPM2A, TSC22D4, MCM2, BKGD, COQ8B, NEURL4, TBC1D28, RPS24, ASPH, CASP9, BEND6, EFCAB10, QRFP, DOCK6, SPOCD1, SLC47A2, MDC1, GIT2, ACVR1B, ETV1, POU2F1, MEIOB, TEPSIN, INTS4P2, TMEM91,
ZNF503-AS2, KIF1B, ILF3, SRD5A1, MIR451B, NLRP12, ZNF595, ZBED3, MET, NTRK1, CCDC188, CCAR1, BRDT, LOC440895, LETM2, RAB3IL1, NFATC1, FKBP5, ERMP1, LINC02396, METTL26, CCDC88C, PALB2, SPDEF, SLC16A13,
PCP2, EIF1B-AS1, TIMM13, PLXNB1, RAPGEF3, ARHGAP12, MAP4K3-DT, GBA1, NEAT1, TRIM37, DUS4L, CMIP, TEF, ACTL8, B3GAT3, GMPPA, PCDHGA10, SIAH1, ZNF526, TYSND1, DIABLO, FHOD1, NNAT, SLC61A1, USP43,
IFRD2, CTAGE9, RAB11FIP5, RRAGC, KPNA3, FUNDC2P2, UVRAG, TOR4A, APEX1, SACS, BORCS7-ASMT, HNRNPD, MAPK3, NAB2, KLHL21, EPOP, ZNF503, MIR4505, CCDC32, ITGB1BP1, FOXN3-AS2, GLTPD2, IGSF1, MIMS1, SNORA84,
PNO1, EP400P1, BARHL1, MSTO2P, REX1BD, BSG, SNORD78, GPRASP3, GPR158, PDCD2L, CDKL1, FTCD, SLC31A2, SKAP2, MAGEA2B, NDUFA7, DRC9, DRC3, ARG2, CDKL3, TSPAN4, MFSD11, LINC00885, CTBP2, IFITM3,
PLPP2, HOXB4, XDH, GHDC, DDX42, ADARB2-AS1, ATP9B, FGR, C6orf62, LOC100130298, PLIN3, CANX, NRN1L, TAF4B, TMEM151A, KIF6, MUC1, BACC1, SNORA26, GPS2, SNORD47, COL6A1, FRA10AC1, ACSS1, RDX,
PITX2, PHRF1, CGN, POP1, OR6K2, HIF3A, GAGE2B, CDK7, ADNP2, SNORD77, SUMF1, CSRP2, MSN, TMEM18, STK17A, KIF25, TTI1, SMAD7, RBM15, SECTM1, JMJD6, CDH23, ENPP7, LATS2, RAB24,
MIR4766, EPO, ZNF512, TMEM42, TSN, ZNF815P, DLL1, ANTKMT, IL6, TNFAIP3, YPEL1, ATG3, RNF185, UPP1, TXNRD1, SNORD51, IL40, CRAMP1, ZIK1, HDAC4, PAH, ETFB, RNASEK, SFMBT1, EML4,
ZNF500, ENOPH1, ALX1, TMEM97, SNORA51, SEC16A, ICA1, TNS1, CYP1A2, ZMYND12, PKLR, WASH7P, PTP4A3, KDM3A, ZNF225, TMEM114, PABIR1, WNT2B, BUB3, ZNF839, DANCR, WIPI1, TBC1D20, RHOG, SLC37A3,
EGLN2, HSF1, NCOA6, ATOH7, RNASEH2B-AS1, PROZ, CXCR1, ASCL1, IKZF5, LOC100379224, CRB2, SCIMP, RHOXF2B, HOXD13, PAX8, SYNGAP1, LINC02579, MFSD12, FAAP100, BDNF, MRPL27, VPS50, HSD17B2, EIF3K, NADSYN1
